Sarocladium sp. 'schorii': curated Gene Ontology annotations
Source: UniProt-GOA
Evidence codes: EXP inferred from experiment

alpha-humulene synthase activity (molecular function, GO:0080017)
- asR6 (Alpha-humulene synthase asR6): enables, EXP PMID:29773797
